Disease: posterior polymorphous corneal dystrophy 1
Species: Xenopus laevis
Database: Alliance of Genome Resources disease annotations
Description: A posterior polymorphous corneal dystrophy that has material basis in autosomal dominant inheritance of mutation in the OVOL2 gene on chromosome 20p11.23.
Identifier: DOID:0110855
Synonyms: CHED1; corneal endothelial dystrophy 1; corneal endothelial dystrophy 1, autosomal dominant; hereditary polymorphous posterior corneal dystrophy; Maumenee corneal dystrophy; OVOL2-related condition
Parent terms: is a autosomal dominant disease; is a posterior polymorphous corneal dystrophy
Evidence codes: IEA electronic annotation

Associated genes (4):
- vsx1.S (visual system homeobox 1 S homeolog): implicated via orthology, IEA based on VSX1 (Hsa)
- ovol2.L (ovo like zinc finger 2 L homeolog): implicated via orthology, IEA based on OVOL2 (Hsa)
- ovol2.S (ovo like zinc finger 2 S homeolog): implicated via orthology, IEA based on OVOL2 (Hsa)
- vsx1.L (visual system homeobox 1 L homeolog): implicated via orthology, IEA based on VSX1 (Hsa)
